GO term: double-strand break repair via homologous recombination
Species: Mus musculus
Database: Gene Ontology annotations
Description: The error-free repair of a double-strand break in DNA in which the broken DNA molecule is repaired using homologous sequences. A strand in the broken DNA searches for a homologous region in an intact chromosome to serve as the template for DNA synthesis. The restoration of two intact DNA molecules results in the exchange, reciprocal or nonreciprocal, of genetic material between the intact DNA molecule and the broken DNA molecule.
Identifier: GO:0000724
Synonyms: HDR; homologous recombinational repair; homology-directed repair; HRR; Rad51-dependent recombinational repair; Rhp51-dependent recombinational repair
Parent terms: is a recombinational repair; is a double-strand break repair
Child terms with annotated genes: double-strand break repair via break-induced replication (12); double-strand break repair via synthesis-dependent strand annealing (13); replication-born double-strand break repair via sister chromatid exchange (7)
Aspect: biological process
Evidence codes: IBA biological aspect of ancestor; IDA direct assay; IEA electronic annotation; IGI genetic interaction; IMP mutant phenotype; ISO sequence orthology; ISS sequence or structural similarity

Genes annotated directly (45):
- Ap5s1 (adaptor-related protein 5 complex, sigma 1 subunit): involved in, IEA; ISS; ISO
- Aste1 (asteroid homolog 1): involved in, IMP PMID:34354233; IEA; ISO
- Atm (ataxia telangiectasia mutated): acts upstream of or within, IMP PMID:19061978; ISO | involved in, IEA; ISO
- Brca2 (breast cancer 2, early onset): acts upstream of or within, IMP PMID:15485900 | involved in, IEA; IBA; ISO
- Dmc1 (DNA meiotic recombinase 1): involved in, IDA PMID:17639081
- Epc1 (enhancer of polycomb homolog 1): acts upstream of or within, ISO | involved in, ISS; IEA; ISO
- Fbh1 (F-box DNA helicase 1): involved in, ISS; IBA
- H2ax (H2A.X variant histone): acts upstream of or within, IMP PMID:11934988; ISO
- Htatsf1 (HIV TAT specific factor 1): acts upstream of or within, ISO | involved in, ISS; IEA; ISO
- Hus1 (HUS1 checkpoint clamp component): involved in, IDA PMID:16278671; IBA
- Kash5 (KASH domain containing 5): acts upstream of or within, IMP (occurs in spermatocyte) PMID:24062341
- Kat5 (K(lysine) acetyltransferase 5): acts upstream of or within, ISO | involved in, IMP PMID:30297459; IBA; IEA; ISO
- Kdm4d (lysine (K)-specific demethylase 4D): acts upstream of or within, ISO PMID:24550317
- Mcm8 (minichromosome maintenance 8 homologous recombination repair factor): involved in, IMP PMID:22771120; IBA; IEA; ISO
- Mcm9 (minichromosome maintenance 9 homologous recombination repair factor): involved in, IMP PMID:22771120; IMP PMID:23401855; IBA; IEA; 1 more
- Meiob (meiosis specific with OB domains): involved in, IMP PMID:24068956; IMP PMID:24240703; IBA
- Mms22l (MMS22-like, DNA repair protein): acts upstream of or within, ISO | involved in, IEA; ISS; IBA; ISO
- Mre11a (MRE11A homolog A, double strand break repair nuclease): involved in, IMP PMID:18854157; ISS; IBA; IEA; 1 more
- Nbn (nibrin): acts upstream of or within, ISO | involved in, IBA; IEA; ISO
- Nsmce2 (NSE2/MMS21 homolog, SMC5-SMC6 complex SUMO ligase): involved in, IEA; ISS; IBA; ISO
- Palb2 (partner and localizer of BRCA2): involved in, IEA; ISS; IBA; ISO
- Pogz (pogo transposable element with ZNF domain): acts upstream of or within positive effect, ISS; ISO
- Rad21l (RAD21-like (S. pombe)): acts upstream of or within, IGI with Rec8 (occurs in spermatocyte) PMID:22711701
- Rad51 (RAD51 recombinase): acts upstream of or within, IDA PMID:15359272; IMP PMID:15485900; ISO PMID:16428451 | involved in, IDA PMID:15834424; IEA; ISO
- Rad51ap1 (RAD51 associated protein 1): involved in, IBA; ISO
- Rad51b (RAD51 paralog B): involved in, IEA; ISS; IBA; ISO
- Rad52 (RAD52 homolog, DNA repair protein): acts upstream of or within, IDA PMID:12379650 | involved in, IEA; IBA
- Rad54b (RAD54 homolog B (S. cerevisiae)): acts upstream of or within, IGI with Rad54l PMID:16428451; IMP PMID:19061978; ISS; ISO PMID:16428451 | involved in, IBA; IEA; ISO
- Rad54l (RAD54 like (S. cerevisiae)): acts upstream of or within, IGI with Rad54b PMID:16428451; IMP PMID:19061978 | involved in, IEA; ISO
- Rec8 (REC8 meiotic recombination protein): acts upstream of or within, IGI with Rad21l (occurs in spermatocyte) PMID:22711701
- Rpa1 (replication protein A1): acts upstream of or within, IMP PMID:15470499; ISO | involved in, IBA; IEA; ISO
- Sem1 (SEM1, 26S proteasome complex subunit): acts upstream of or within, IMP PMID:15359272 | involved in, IBA
- Sfpq (splicing factor proline/glutamine rich (polypyrimidine tract binding protein associated)): acts upstream of or within, ISO PMID:20813759
- Sfr1 (SWI5 dependent recombination repair 1): involved in, IMP PMID:20976249; IEA; IBA; ISO
- Smc5 (structural maintenance of chromosomes 5): involved in, ISS; IBA; ISO
- Spidr (scaffolding protein involved in DNA repair): involved in, IMP PMID:34253720; ISS; IBA; IEA; 1 more
- Swi5 (SWI5 recombination repair homolog (yeast)): involved in, IMP PMID:20976249; IBA; IEA; ISO
- Swsap1 (SWIM type zinc finger 7 associated protein 1): involved in, IMP PMID:34253720; ISS; IBA; ISO
- Tonsl (tonsoku-like, DNA repair protein): involved in, ISS; IBA; ISO
- Topbp1 (topoisomerase (DNA) II binding protein 1): acts upstream of or within, ISO | involved in, ISS; IEA; ISO
- Ube2n (ubiquitin-conjugating enzyme E2N): acts upstream of, ISS
- Wdr48 (WD repeat domain 48): acts upstream of or within, IMP PMID:24001775 | involved in, IBA
- Xrcc2 (X-ray repair complementing 2): acts upstream of or within, IMP (occurs in forebrain) PMID:16777961 | involved in, IEA; IBA; ISO
- Zfyve26 (zinc finger, FYVE domain containing 26): involved in, IEA; ISS; ISO
- Zswim7 (zinc finger SWIM-type containing 7): involved in, IMP PMID:34253720; ISS; IBA; IEA; 1 more

Genes annotated directly: involved in, IBA (11):
Ankle1, Hus1b, Nsmce1, Ppp4c, Recql, Recql4, Recql5, Rev3l, Slx1b, Smc6, Wrn

Genes annotated directly: acts upstream of or within, ISO (14):
Asf1a, C1qbp, Crebbp, Dyrk1a, Gfi1, Kmt5a, Parp1, Peli1, Pias1, Plk1, Prkdc, Prmt1, Rnf126, Ufl1

Genes annotated directly: involved in, ISO (6):
Rad50 Inip Brd9 Zmynd8 Poln Ercc5

Genes annotated directly: involved in, IBA; IEA; ISO (7):
Nucks1 Ercc4 Rmi1 Blm Exd2 Brca1 Rpa3

Genes annotated directly: involved in, ISS; IBA; IEA; ISO (8):
- Aunip (aurora kinase A and ninein interacting protein)
- Gen1 (GEN1, Holliday junction 5' flap endonuclease)
- Hells (helicase, lymphoid specific)
- Nabp1 (nucleic acid binding protein 1)
- Nabp2 (nucleic acid binding protein 2)
- Rad51d (RAD51 paralog D)
- Rnf138 (ring finger protein 138)
- Rpa2 (replication protein A2)

Genes annotated directly: involved in, IEA; ISO (9):
- Chd4 (chromodomain helicase DNA binding protein 4)
- Helq (helicase, POLQ-like)
- Ino80 (INO80 complex subunit)
- Ints3 (integrator complex subunit 3)
- Rmi2 (RecQ mediated genome instability 2)
- Rnf169 (ring finger protein 169)
- Slx4 (SLX4 structure-specific endonuclease subunit)
- Top3a (topoisomerase (DNA) III alpha)
- Yy1 (YY1 transcription factor)

Genes annotated directly: involved in, ISS; IEA; ISO (11):
- Ap5z1 (adaptor-related protein complex 5, zeta 1 subunit)
- Fan1 (FANCD2/FANCI-associated nuclease 1)
- Mbtd1 (mbt domain containing 1)
- Morf4l1 (mortality factor 4 like 1)
- Poll (polymerase (DNA directed), lambda)
- Psmd14 (proteasome (prosome, macropain) 26S subunit, non-ATPase, 14)
- Rad51c (RAD51 paralog C)
- Rbbp8 (retinoblastoma binding protein 8, endonuclease)
- Rfwd3 (ring finger and WD repeat domain 3)
- Samhd1 (SAM domain and HD domain, 1)
- Xrcc3 (X-ray repair complementing 3)

Further genes annotated to more specific terms (16):
Mcm3 Mcm6 Fancb Mus81 Gins4 Mcmdc2 Mcm7 Mcm2 Mcm4 Cdc7 Mcm5 Gins2 Rad21 Fancm Cdc45 Nipbl
